Lung V2 (HLCA)-ann Finest level-Migratory DCs
Homo sapiens, Enrichr library Azimuth 2023

Set type: marker genes of a cell type
Resource: https://azimuth.hubmapconsortium.org/

Genes (9):
- BIRC3 (baculoviral IAP repeat containing 3)
- SYNGR2 (synaptogyrin 2)
- TYMP (thymidine phosphorylase)
- LSP1 (lymphocyte specific protein 1)
- HLA-DRB5 (major histocompatibility complex, class II, DR beta 5)
- CCL22 (C-C motif chemokine ligand 22)
- TMEM176A (transmembrane protein 176A)
- CD83 (CD83 molecule)
- HLA-DQA1 (major histocompatibility complex, class II, DQ alpha 1)
